# intracellular sodium-activated potassium channel activity

Organism: Caenorhabditis elegans
Source: Gene Ontology annotations
Aspect: molecular function
Evidence codes: IBA biological aspect of ancestor

Enables the transmembrane transfer of potassium by a channel that opens in response to stimulus by a sodium ion or ions. Transport by a channel involves facilitated diffusion of a solute (by an energy-independent process) involving passage through a transmembrane aqueous pore or channel, without evidence for a carrier-mediated mechanism. Sodium activated potassium channels have distinctive properties, including a large single channel conductance, subconductance states, and a block of single channel currents at positive potentials, similar to inward rectification.

Genes annotated directly (1):
- slo-2 (RCK N-terminal domain-containing protein): enables, IBA

Identifier: GO:0005228
Synonyms: intracellular sodium activated potassium channel activity
Parent terms: is a potassium channel activity; is a monoatomic ion-gated channel activity; is a ligand-gated monoatomic cation channel activity
